ethmoturbinate hypoplasia
Mus musculus, Mouse Genome Informatics, Mammalian Phenotype annotations of single-gene genotypes

decrease in the number of normal cells in normal arrangement in the ethmoturbinate, typically resulting in decreased size

Identifier: MP:0008972
Synonyms: ethmoturbinal hypoplasia; hypoplastic ethmoturbinates
Parent terms: is a abnormal ethmoturbinate morphology; is a facial bone hypoplasia

Genes whose perturbation gives this phenotype (1):
- Aldh1a3 (aldehyde dehydrogenase family 1, subfamily A3): Aldh1a3<tm1.1Pcn>/Aldh1a3<tm1.1Pcn> PMID:14623956
